Organism: Homo sapiens
Source: Gene Ontology annotations
Aspect: cellular component
Evidence codes: IDA direct assay; TAS traceable author statement

Genes annotated directly (1):
- ABCA3 (ATP binding cassette subfamily A member 3): located in, IDA PMID:20863830; TAS

Further genes annotated to more specific terms (3):
- ABCA12 (ATP binding cassette subfamily A member 12)
- LAMP3 (lysosome associated membrane protein 3)
- TMEM63B (transmembrane protein 63B)

GO term: lamellar body membrane
The lipid bilayer surrounding a lamellar body. A lamellar body is a membrane-bounded organelle, specialized for the storage and secretion of various substances (surfactant phospholipids, glycoproteins and acid phosphates) which are arranged in the form of tightly packed, concentric, membrane sheets or lamellae. Has some similar properties to, but is distinct from, a lysosome.
Identifier: GO:0097232
Parent terms: is a secretory granule membrane; part of lamellar body
Child terms with annotated genes: alveolar lamellar body membrane (3); epidermal lamellar body membrane (1)
